Organism: Rattus norvegicus
Source: Gene Ontology annotations
Aspect: biological process
Evidence codes: ISO sequence orthology; ISS sequence or structural similarity

Genes annotated directly (2):
- Kras (KRAS proto-oncogene, GTPase): acts upstream of or within, ISO
- Nf1 (neurofibromin 1): acts upstream of or within, ISO | involved in, ISS

GO term: forebrain astrocyte development
The process aimed at the progression of an astrocyte that resides in the forebrain, from initial commitment of the cell to its fate, to the fully functional differentiated cell. An astrocyte is the most abundant type of glial cell. Astrocytes provide support for neurons and regulate the environment in which they function.
Identifier: GO:0021897
Parent terms: is a astrocyte development; part of forebrain astrocyte differentiation
